Organism: Homo sapiens
Source: Harmonizome dataset Reactome Pathways 2014
Set type: pathway

Genes (122):
- JAG1 (jagged canonical Notch ligand 1)
- MIB1 (MIB E3 ubiquitin protein ligase 1)
- MIR34B (microRNA 34b)
- HEY2 (hes related family bHLH transcription factor with YRPW motif 2)
- NUMB (NUMB endocytic adaptor protein)
- CUL1 (cullin 1)
- NEURL1 (neuralized E3 ubiquitin protein ligase 1)
- RPS27A (ribosomal protein S27a)
- SEL1L (SEL1L adaptor subunit of SYVN1 ubiquitin ligase)
- MIR150 (microRNA 150)
- HES5 (hes family bHLH transcription factor 5)
- TNRC6C (trinucleotide repeat containing adaptor 6C)
- FURIN (furin, paired basic amino acid cleaving enzyme)
- HDAC4 (histone deacetylase 4)
- NOTCH2 (notch receptor 2)
- UBB (ubiquitin B)
- NCOR2 (nuclear receptor corepressor 2)
- CDK8 (cyclin dependent kinase 8)
- HDAC8 (histone deacetylase 8)
- CNTN1 (contactin 1)
- TNRC6B (trinucleotide repeat containing adaptor 6B)
- HDAC1 (histone deacetylase 1)
- HDAC2 (histone deacetylase 2)
- CREBBP (CREB binding lysine acetyltransferase)
- EP300 (EP300 lysine acetyltransferase)
- NOTCH3 (notch receptor 3)
- TLE1 (TLE family member 1, transcriptional corepressor)
- TLE2 (TLE family member 2, transcriptional corepressor)
- MIR206 (microRNA 206)
- LFNG (LFNG O-fucosylpeptide 3-beta-N-acetylglucosaminyltransferase)
- RBX1 (ring-box 1)
- UBA52 (ubiquitin A-52 residue ribosomal protein fusion product 1)
- TP53 (tumor protein p53)
- RBPJ (recombination signal binding protein for immunoglobulin kappa J region)
- ARRB2 (arrestin beta 2)
- CCND1 (cyclin D1)
- MIR449A (microRNA 449a)
- APH1A (aph-1A gamma-secretase subunit)
- ATP2A2 (ATPase sarcoplasmic/endoplasmic reticulum Ca2+ transporting 2)
- AGO2 (argonaute RISC catalytic component 2)
- HES1 (hes family bHLH transcription factor 1)
- APH1B (aph-1B gamma-secretase subunit)
- E2F1 (E2F transcription factor 1)
- SNW1 (SNW domain containing 1)
- ST3GAL3 (ST3 beta-galactoside alpha-2,3-sialyltransferase 3)
- GZMB (granzyme B)
- SKP1 (S-phase kinase associated protein 1)
- ITCH (itchy E3 ubiquitin protein ligase)
- NCSTN (nicastrin)
- HDAC3 (histone deacetylase 3)
- HEY1 (hes related family bHLH transcription factor with YRPW motif 1)
- AGO3 (argonaute RISC catalytic component 3)
- MIR181C (microRNA 181c)
- CCNC (cyclin C)
- ST3GAL4 (ST3 beta-galactoside alpha-2,3-sialyltransferase 4)
- TLE3 (TLE family member 3, transcriptional corepressor)
- E2F3 (E2F transcription factor 3)
- KAT2B (lysine acetyltransferase 2B)
- MIR34A (microRNA 34a)
- ADAM10 (ADAM metallopeptidase domain 10)
- TMED2 (transmembrane p24 trafficking protein 2)
- HDAC9 (histone deacetylase 9)
- AGO1 (argonaute RISC component 1)
- TFDP1 (transcription factor Dp-1)
- DTX2 (deltex E3 ubiquitin ligase 2)
- FBXW7 (F-box and WD repeat domain containing 7)
- MIR200B (microRNA 200b)
- PSEN2 (presenilin 2)
- MAMLD1 (mastermind like domain containing 1)
- POFUT1 (protein O-fucosyltransferase 1)
- AGO4 (argonaute RISC component 4)
- CREB1 (cAMP responsive element binding protein 1)
- HEYL (hes related family bHLH transcription factor with YRPW motif like)
- RFNG (RFNG O-fucosylpeptide 3-beta-N-acetylglucosaminyltransferase)
- MIR302A (microRNA 302a)
- ATP2A3 (ATPase sarcoplasmic/endoplasmic reticulum Ca2+ transporting 3)
- ST3GAL6 (ST3 beta-galactoside alpha-2,3-sialyltransferase 6)
- NOTCH1 (notch receptor 1)
- MAML1 (mastermind like transcriptional coactivator 1)
- MIR449B (microRNA 449b)
- MOV10 (Mov10 RNA helicase)
- MDK (midkine)
- DTX4 (deltex E3 ubiquitin ligase 4)
- MFNG (MFNG O-fucosylpeptide 3-beta-N-acetylglucosaminyltransferase)
- FCER2 (Fc epsilon receptor II)
- DNER (delta/notch like EGF repeat containing)
- ATP2A1 (ATPase sarcoplasmic/endoplasmic reticulum Ca2+ transporting 1)
- RAB6A (RAB6A, member RAS oncogene family)
- POGLUT1 (protein O-glucosyltransferase 1)
- TBL1XR1 (TBL1X/Y related 1)
- TFDP2 (transcription factor Dp-2)
- HDAC11 (histone deacetylase 11)
- MIB2 (MIB E3 ubiquitin protein ligase 2)
- ARRB1 (arrestin beta 1)
- DLK1 (delta like non-canonical Notch ligand 1)
- DLL4 (delta like canonical Notch ligand 4)
- TLE4 (TLE family member 4, transcriptional corepressor)
- TNRC6A (trinucleotide repeat containing adaptor 6A)
- KAT2A (lysine acetyltransferase 2A)
- NOTCH4 (notch receptor 4)
- B4GALT1 (beta-1,4-galactosyltransferase 1)
- MAML3 (mastermind like transcriptional coactivator 3)
- MIR34C (microRNA 34c)
- NCOR1 (nuclear receptor corepressor 1)
- HIF1A (hypoxia inducible factor 1 subunit alpha)
- UBC (ubiquitin C)
- HDAC6 (histone deacetylase 6)
- MAML2 (mastermind like transcriptional coactivator 2)
- MIR449C (microRNA 449c)
- MIR200C (microRNA 200c)
- NEURL1B (neuralized E3 ubiquitin protein ligase 1B)
- HDAC7 (histone deacetylase 7)
- DTX1 (deltex E3 ubiquitin ligase 1)
- HDAC5 (histone deacetylase 5)
- MYC (MYC proto-oncogene, bHLH transcription factor)
- DLL1 (delta like canonical Notch ligand 1)
- PSENEN (presenilin enhancer, gamma-secretase subunit)
- JUN (Jun proto-oncogene, AP-1 transcription factor subunit)
- HDAC10 (histone deacetylase 10)
- TBL1X (transducin beta like 1 X-linked)
- ADAM17 (ADAM metallopeptidase domain 17)
- JAG2 (jagged canonical Notch ligand 2)

Set: Signaling by NOTCH
Link: http://www.reactome.org/PathwayBrowser/#/R-HSA-157118
